AG-24322
Homo sapiens, Probes & Drugs

Targets (5):
- CCNB1 (cyclin B1): biochemical pActivity 8.64
- CDK4 (cyclin dependent kinase 4): inhibitor
- CDK1 (cyclin dependent kinase 1): biochemical pActivity 8.64
- CDK2 (cyclin dependent kinase 2): biochemical pActivity 8.52
- CCNA2 (cyclin A2): biochemical pActivity 8.52
